regulation of ribosomal protein gene transcription from RNA polymerase II promoter (GO:0060962)
Saccharomyces cerevisiae, YeastEnrichr library GO Biological Process 2018

Set type: genes annotated to a Gene Ontology biological process

Genes (11):
CRF1, EUC1, FHL1, GCR1, GCR2, HMO1, HOT1, IFH1, MSN1, SCH9, SFP1
